MP_DELAYED_KIDNEY_DEVELOPMENT
Mus musculus, MSigDB 2026.2.Mm, Mammalian Phenotype Ontology

late onset of the induction and/or differentiation of the kidney

Exact source: MP:0000528

Members (20):
Wnt9b, Nf1, Slc7a7, Pex5, Cbs, Slc4a5, Foxd1, Igf2bp1, Wnt11, Ctnnbip1, Gnas, Fras1, Cdk13, Rspo2, Col4a1, Pbx1, Pou3f3, Tcf21, Wnt4, Bcl2
